Disease: Mammary gland tumor
Species: Homo sapiens
Database: DisGeNET, all sources
UMLS: C4087397
Class: Neoplastic Process

Score below 0.1, mostly text-mined (22):
- BAX (BCL2 associated X, apoptosis regulator)
- BCL2 (BCL2 apoptosis regulator)
- BRCA1 (BRCA1 DNA repair associated)
- CASP9 (caspase 9)
- CAT (catalase)
- ERBB2 (erb-b2 receptor tyrosine kinase 2)
- FOXO3 (forkhead box O3)
- GJA1 (gap junction protein alpha 1)
- GLI1 (GLI family zinc finger 1)
- IGF1 (insulin like growth factor 1)
- IGF1R (insulin like growth factor 1 receptor)
- MMP9 (matrix metallopeptidase 9)
- MUC1 (mucin 1, cell surface associated)
- PCNA (proliferating cell nuclear antigen)
- PTK6 (protein tyrosine kinase 6)
- SOD1 (superoxide dismutase 1)
- WNT1 (Wnt family member 1)
- SLC7A5 (solute carrier family 7 member 5)
- RGN (regucalcin)
- MTCH2 (mitochondrial carrier 2)
- CCDC85C (coiled-coil domain containing 85C)
- MIR135B (microRNA 135b)
